Organism: Homo sapiens
Source: miEAA, miRTarBase mature

microRNAs (36):
- hsa-let-7b-5p
- hsa-miR-1275
- hsa-miR-17-3p
- hsa-miR-183-5p
- hsa-miR-331-3p
- hsa-miR-3927-3p
- hsa-miR-4447
- hsa-miR-4451
- hsa-miR-4468
- hsa-miR-4472
- hsa-miR-4525
- hsa-miR-4654
- hsa-miR-4665-5p
- hsa-miR-4723-5p
- hsa-miR-4769-5p
- hsa-miR-488-3p
- hsa-miR-5010-5p
- hsa-miR-510-3p
- hsa-miR-5187-5p
- hsa-miR-541-3p
- hsa-miR-5681a
- hsa-miR-5698
- hsa-miR-6134
- hsa-miR-625-5p
- hsa-miR-654-5p
- hsa-miR-6715a-3p
- hsa-miR-6728-5p
- hsa-miR-6730-5p
- hsa-miR-6735-3p
- hsa-miR-6769a-5p
- hsa-miR-6769b-5p
- hsa-miR-6782-5p
- hsa-miR-6831-5p
- hsa-miR-6870-5p
- hsa-miR-7111-5p
- hsa-miR-92a-2-5p

microRNA set: BRPF1
